# Cytotoxic CD8+ T cell type 1, Spleen

Organism: Mus musculus
Source: CellMarker 2.0
Tissue: Spleen
Condition: normal

Marker genes (1):
- Havcr2 (hepatitis A virus cellular receptor 2): review (PMID 31087644)

Papers: Intratumoral regulatory T cells: markers, subsets and their impact on anti-tumor immunity. Immunology 2019 (PMID 31087644)
